Gene set: PMC5795460 F1
Species: Homo sapiens
Database: Enrichr library PFOCR Pathways 2023
Study: PMC5795460
Set type: genes read from a pathway figure of a published paper
Resource: https://pfocr.wikipathways.org/

Genes (22):
- ATM (ATM serine/threonine kinase)
- ATR (ATR checkpoint kinase)
- BRCA1 (BRCA1 DNA repair associated)
- BRCA2 (BRCA2 DNA repair associated)
- BRIP1 (BRCA1 interacting DNA helicase 1)
- ERCC4 (ERCC excision repair 4, endonuclease catalytic subunit)
- FANCA (FA complementation group A)
- FANCB (FA complementation group B)
- FANCC (FA complementation group C)
- FANCD2 (FA complementation group D2)
- FANCE (FA complementation group E)
- FANCF (FA complementation group F)
- FANCG (FA complementation group G)
- FANCI (FA complementation group I)
- FANCL (FA complementation group L)
- FANCM (FA complementation group M)
- PALB2 (partner and localizer of BRCA2)
- RAD51C (RAD51 paralog C)
- RFWD3 (ring finger and WD repeat domain 3)
- SLX4 (SLX4 structure-specific endonuclease subunit)
- UBE2T (ubiquitin conjugating enzyme E2 T)
- XRCC2 (X-ray repair cross complementing 2)
